# OPRD/OPRM -> Ion Channels

Organism: Homo sapiens
Source: Enrichr library Elsevier Pathway Collection
Set type: genes taking part in a curated pathway
Resource: http://www.transgene.ru/disease-pathways/

Genes (19):
GNAS CACNA1E RAPGEF3 PRKCE CACNA1B KCNJ9 GNAI1 GNAI3 TRPV2 SCN10A KCNJ5 RGS4 KCNJ3 CACNA1A TRPV1 KCNJ6 OPRD1 OPRM1 GNAI2
